Organism: Drosophila melanogaster
Source: Gene Ontology annotations
Aspect: biological process
Evidence codes: IMP mutant phenotype; ISS sequence or structural similarity

Genes annotated directly (9):
- Actbeta (Activin-beta): acts upstream of, IMP PMID:28178568
- Akh (Adipokinetic hormone): acts upstream of, IMP PMID:28178568
- AkhR (Adipokinetic hormone receptor): acts upstream of, IMP PMID:28178568
- Atg1 (Autophagy-related 1): involved in, IMP PMID:24265594
- CG7766 (uncharacterized protein): involved in, ISS
- CG8475 (uncharacterized protein): involved in, ISS
- PhKgamma (Phosphorylase kinase gamma): involved in, ISS
- put (punt): acts upstream of, IMP PMID:28178568
- Smox (Smad on X): acts upstream of, IMP PMID:28178568

GO term: positive regulation of glycogen catabolic process
Any process that activates or increases the frequency, rate or extent of the chemical reactions and pathways resulting in the breakdown of glycogen.
Identifier: GO:0045819
Synonyms: positive regulation of glycogen breakdown; positive regulation of glycogen catabolism; positive regulation of glycogen degradation; positive regulation of glycogenolysis; up regulation of glycogen catabolic process; up-regulation of glycogen catabolic process
Parent terms: is a regulation of glycogen catabolic process; is a positive regulation of catabolic process; is a positive regulation of glycogen metabolic process
Regulates: positively regulates glycogen catabolic process
